Gene list: lpar3
Species: Homo sapiens
Database: Harmonizome dataset GeneRIF Biological Term Annotations
Description: lysophosphatidic acid receptor 3. This gene encodes a member of the G protein-coupled receptor family, as well as the EDG family of proteins. This protein functions as a cellular receptor for lysophosphatidic acid and mediates lysophosphatidic acid-evoked calcium mobilization. This receptor couples predominantly to G(q/11) alpha proteins. [provided by RefSeq, Jul 2008] (NCBI Entrez Gene Database, 23566)
Set type: biological term
Association: gene-biological term associations from literature-supported statements describing functions of genes
Measurement: association by literature curation

Genes (3):
LPAR3, PRKCA, EGFR
